# paracrine signaling

Organism: Danio rerio
Source: Gene Ontology annotations
Aspect: biological process
Evidence codes: IBA biological aspect of ancestor

The transfer of information from one cell to another, where the signal travels from the signal-producing cell to the receiving cell by passive diffusion or bulk flow in intercellular fluid. The signaling cell and the receiving cell are usually in the vicinity of each other.

Genes annotated directly (1):
- cgasa (cyclic GMP-AMP synthase a): involved in, IBA

Identifier: GO:0038001
Synonyms: paracrine signalling
Parent terms: is a cell-cell signaling
